# linezolid

Organism: Homo sapiens
Source: DSigDB
Evidence: approved drug, PubChem bioassay activity

Targets (6):
- CYP1A2 (cytochrome P450 family 1 subfamily A member 2)
- CYP2C9 (cytochrome P450 family 2 subfamily C member 9)
- CYP2D6 (cytochrome P450 family 2 subfamily D member 6 (gene/pseudogene))
- CYP3A4 (cytochrome P450 family 3 subfamily A member 4)
- ESR1 (estrogen receptor 1): Potency 13.3332 uM
- MAOA (monoamine oxidase A): Ki 7.9 uM; Ki 20.0 uM
